microRNA set: response to mechanical stimulus (GO:0009612)
Species: Homo sapiens
Database: miEAA, GO Annotations indirect mature

microRNAs (188):
hsa-miR-6745, hsa-miR-7154-5p, hsa-miR-6747-5p, hsa-miR-3150b-3p, hsa-miR-548s, hsa-miR-7703, hsa-miR-3620-5p, hsa-miR-29c-3p, hsa-miR-3926, hsa-miR-5739, hsa-miR-519d-3p, hsa-miR-496, hsa-miR-3913-5p, hsa-miR-30e-5p, hsa-miR-507, hsa-miR-33b-5p, hsa-miR-10a-5p, hsa-miR-4306, hsa-miR-5196-5p, hsa-miR-133a-3p, hsa-miR-6847-5p, hsa-miR-3609, hsa-miR-940, hsa-miR-1249-5p, hsa-miR-6797-5p,
hsa-miR-3163, hsa-miR-7154-3p, hsa-miR-92b-3p, hsa-miR-4282, hsa-miR-29b-1-5p, hsa-miR-6807-3p, hsa-miR-3911, hsa-miR-143-3p, hsa-miR-887-5p, hsa-miR-874-5p, hsa-miR-1301-3p, hsa-miR-4644, hsa-miR-3942-3p, hsa-miR-766-5p, hsa-miR-124-3p, hsa-miR-664a-3p, hsa-miR-548f-5p, hsa-miR-3122, hsa-miR-1184, hsa-miR-1277-5p, hsa-miR-4498, hsa-miR-888-5p, hsa-miR-3605-5p, hsa-miR-6794-3p, hsa-miR-5001-5p,
hsa-miR-6856-5p, hsa-miR-762, hsa-miR-373-5p, hsa-miR-509-3-5p, hsa-miR-8060, hsa-miR-4480, hsa-miR-548aw, hsa-miR-1587, hsa-miR-30c-5p, hsa-miR-33a-5p, hsa-miR-199a-3p, hsa-miR-3680-3p, hsa-miR-450b-5p, hsa-miR-1197, hsa-miR-3978, hsa-miR-557, hsa-miR-4533, hsa-miR-4775, hsa-miR-6814-5p, hsa-miR-2278, hsa-miR-4776-5p, hsa-miR-214-3p, hsa-miR-29b-3p, hsa-miR-7110-5p, hsa-miR-335-5p,
hsa-miR-4779, hsa-miR-125a-5p, hsa-miR-4433b-3p, hsa-miR-153-5p, hsa-miR-374b-3p, hsa-miR-509-5p, hsa-miR-4747-5p, hsa-miR-155-5p, hsa-miR-1253, hsa-miR-203a-3p, hsa-miR-4795-3p, hsa-miR-412-3p, hsa-miR-193a-3p, hsa-miR-3662, hsa-miR-4656, hsa-miR-4455, hsa-miR-101-3p, hsa-miR-877-5p, hsa-miR-1304-3p, hsa-miR-433-3p, hsa-miR-421, hsa-miR-4675, hsa-miR-4784, hsa-miR-3919, hsa-miR-5008-5p,
hsa-miR-4418, hsa-miR-5699-5p, hsa-miR-204-5p, hsa-miR-6770-5p, hsa-miR-4280, hsa-miR-126-5p, hsa-miR-93-5p, hsa-miR-516b-3p, hsa-miR-4761-5p, hsa-miR-1827, hsa-miR-548aj-5p, hsa-miR-4524a-3p, hsa-miR-6893-5p, hsa-miR-30a-5p, hsa-miR-4257, hsa-miR-6842-5p, hsa-miR-1468-3p, hsa-miR-5192, hsa-miR-4524b-5p, hsa-miR-3665, hsa-miR-590-3p, hsa-miR-3190-5p, hsa-miR-17-5p, hsa-miR-450a-1-3p, hsa-miR-935,
hsa-miR-4660, hsa-miR-548ah-5p, hsa-miR-3613-3p, hsa-miR-2467-3p, hsa-miR-32-5p, hsa-miR-127-5p, hsa-miR-4756-3p, hsa-miR-4524a-5p, hsa-miR-516a-3p, hsa-miR-185-5p, hsa-miR-6825-5p, hsa-miR-7106-5p, hsa-miR-892b, hsa-miR-4800-5p, hsa-miR-30b-5p, hsa-miR-503-5p, hsa-miR-30d-5p, hsa-miR-7847-3p, hsa-miR-4325, hsa-miR-20b-5p, hsa-miR-218-5p, hsa-miR-6829-5p, hsa-miR-92a-3p, hsa-miR-4251, hsa-miR-616-5p,
hsa-miR-363-5p, hsa-miR-7162-5p, hsa-miR-371b-5p, hsa-miR-6513-5p, hsa-miR-6804-5p, hsa-miR-627-3p, hsa-miR-6515-5p, hsa-miR-4639-3p, hsa-miR-6808-5p, hsa-miR-20a-5p, hsa-miR-4324, hsa-miR-186-5p, hsa-miR-6880-5p, hsa-miR-2392, hsa-miR-5047, hsa-miR-548g-5p, hsa-miR-140-3p, hsa-miR-4468, hsa-miR-561-5p, hsa-miR-6758-5p, hsa-miR-548x-5p, hsa-miR-3619-3p, hsa-miR-129-5p, hsa-miR-4741, hsa-miR-106b-5p,
hsa-miR-4736, hsa-miR-6752-5p, hsa-miR-1229-3p, hsa-miR-5091, hsa-miR-217-5p, hsa-miR-196a-5p, hsa-miR-765, hsa-miR-193b-3p, hsa-miR-6894-5p, hsa-miR-497-3p, hsa-miR-7114-5p, hsa-miR-4492, hsa-miR-4786-3p
